Malignant mesothelioma of pleura_Pleura_GSE2549
Homo sapiens, Harmonizome dataset GEO Signatures of Differentially Expressed Genes for Diseases

Study: GSE2549
Link: http://www.ncbi.nlm.nih.gov/geo/query/acc.cgi?acc=GSE2549
Set type: disease perturbation
Association: gene-disease associations by differential expression of gene following disease perturbation
Measurement: gene expression by microarray

Increased expression (300):
STX6, EIPR1, CLINT1, POLR2H, TFE3, NFATC2IP, ATF2, ARMC1, CDYL, THUMPD1, LARP4B, G3BP1, RIOK3, SGPL1, NRDC, GTF2IRD1, SLC38A10, BAG6, HNRNPH1, STRADA, COPB1, RNASEH1, NONO, RFX5, MTDH,
TMED3, PALB2, ATXN10, ZNF706, RNF10, C2CD3, IPO7, TMCO1, RNF14, HGS, TOPBP1, DDX18, SMC4, TP53BP1, MTX1, PRPSAP1, ELAVL1, PABPC4, CUL4B, OBSL1, GMFB, KDM5B, UBE2Z, TIMM10, KLF7,
NKIRAS2, RPRD1A, DVL3, ATP13A1, BPTF, TRMT61B, ANKRA2, AAMP, FXN, UBAP2, HYOU1, ZNF24, CHIC2, TCTN3, ACSL3, DNAAF5, SRD5A1, MIOS, MCAT, TMEM41B, UCK2, COASY, POLR3E, CHD4, TSR1,
MBD1, NRF1, QARS, NUP50, CYLD, DCUN1D1, PABPC3, MRPL11, UBE2A, ARF3, URI1, RIC8A, ZNF207, ARIH1, HELZ, RACGAP1, ZNF185, PA2G4, NSUN5, TMEM50B, EIF4A1, DIABLO, PSMF1, DNAJC9, ECPAS,
GLUD1, DPP8, HIGD2A, POTEKP, CUTA, ARMCX3, DDX19A, PABPN1, NME2, MRS2, PRPF40A, NKRF, ADPGK, TPGS2, BCL2L1, TEAD4, STAU1, HAUS7, APBA2, MDH2, KATNIP, CANT1, COQ2, TIA1, AUP1,
FUBP1, PRP4K, HNRNPL, INTS6, SPAG9, SCAND1, PTBP2, PPIC, YEATS4, LINC00597, ZC3H11A, UBE2G1, GALNT1, ECT2, HMMR, DLG1, PRPF8, GCN1, TRMT112, WDR70, LARS1, SART3, UBE2J1, GARRE1, WBP4,
PGLS, PKN2, CREBZF, EDEM2, AP2B1, CDR2, TARDBP, TNPO1, PHIP, VAT1, PHF21A, TAX1BP1, PDXK, CEP57, REC8, ADRM1, PRPS2, PBK, GANAB, ZNF354A, ABL2, CHPF, UBE2G2, XKR8, TMEM185B,
COX11, PARP1, TRIM37, KHDRBS1, S100A10, MARCHF6, CKAP2, GSS, LMNA, CRAT, SSR1, ATG4B, TRIP13, SSX2IP, USP11, EIF4EBP1, DOLK, MRPL23, PIK3C3, SMARCA4, VMA21, PMF1, CACYBP, FDPS, EEIG1,
SMG9, NEK1, ETNK1, SLC11A2, GOLGA4, IGSF3, BLOC1S1, MYG1, SERBP1, MAN2C1, MTO1, TBC1D9B, PUM2, USP8, SND1, TGOLN2, OGA, KHDC4, SLC12A7, EIF2AK1, TUBB6, XPC, CNPY3, DNM1L, ZNF281,
METTL22, C19orf53, UBB, SORD, ARFGEF1, PMS2P1, HINT1, STX16, GALNT7, TTC4, BMS1, TPI1, XPO6, RAI14, KIAA0509, NIPA2, VAX2, PSMD2, UROS, SMARCC2, SNAPC5, PDHA1, VPS4A, PRSS50, XPOT,
RAD17, POT1, HLA-A, PEX7, EEF1G, KNTC1, TOMM34, DONSON, SMAD4, PMM2, PCLAF, FBXL12, TMEM223, LSM2, PPFIA1, DRD5, CCDC86, FKBP1A, PARN, GRB10, PFDN2, TPRKB, MICAL2, METTL13, TTF1,
SEPTIN10, KEAP1, LRRC40, PSME3, USF2, LRRC1, FTSJ1, LPCAT4, KAT2A, PARP6, TRAP1, AMACR, NCK2, CTAGE1, RNF38, PTK2, USP14, DTX2P1-UPK3BP1-PMS2P11, SYP, STX17, CANX, PUS7, BRAP, ATP6V1A, MRPS30

Decreased expression (300):
PARL, PTEN, MGST2, HADH, POP4, MYL12A, UPF2, STX8, METTL18, RNF7, HHEX, PIK3CD, PPWD1, HECA, DIO2, SYNE3, C6, SOX10, ALG6, ANKRD46, EMC3, MYL4, GAPVD1, TOR1B, POP7,
UPF3B, TBC1D10B, RETSAT, RPIA, METTL4, NCOA4, MLX, ALG5, TSC1, FBXL7, MTHFS, ZNF638, MYL6, CLN5, CLP1, ANAPC15, RPL22, ERLIN2, NDUFB2, POLR3K, IDI1, SPAG1, RPL27A, AKR1C1, DNTTIP2,
HNRNPA0, MAN1A1, KATNA1, HEXB, RAB22A, MPC1, DBR1, PTPN18, HBG2, TM2D3, RPL9, CCDC59, ACACB, STXBP1, TMEM59, SELP, WFS1, DNAJC8, CCNH, CRKL, HBB, ETFDH, CIDEC, PIK3R1, SAP18,
MTMR9, ACSL1, MCCC1, CTR9, PDCD2, GCC1, TPMT, MAPK14, GSN, FCGR3B, NDUFC2, TGS1, ATF4, FURIN, ORMDL2, CACNG3, SRCAP, NOL9, BCL6, APMAP, USP16, ZNF676, TCF20, EDNRB, VPS41,
RPS3A, CAB39, FZD4, NDUFAB1, ACP3, DNAJA3, XPNPEP1, SAV1, HPF1, GTPBP3, CYB5R3, LMO2, LILRA6, CCZ1, MRPS14, S100B, TSR2, UTP6, ZNF232, GYG2, RBX1, CEPT1, EPOR, HEBP2, UQCRB,
PSKH1, ERN1, CARD14, KIF5C, PCF11, HEY1, SPTBN5, NDST2, TMEM135, LINC00663, ADIPOR2, SDHB, HBA1, NYX, PIGF, ATP6V0E1, KCNJ5, MRPS22, JMJD6, STX12, TTC19, SLC1A4, TALDO1, ZNF606, PSMA2,
ROCK2, GNE, ZNF672, POLR2K, QTMAN, MARVELD2, TENT4A, C9orf78, NGLY1, ITGB1BP1, SH2B3, MRTFB, LAPTM4A, EPHB4, RPS20, BCL2, STOM, SEC14L1, SLC25A20, COQ10B, PANK4, APOL3, TMEM62, FAM53C, GNG12,
UIMC1, ASF1A, PPP1R1A, CRADD, HBA2, RPL30, RIOX2, NIPBL, ZNF35, NDUFA6, CERK, URB1, COPS4, TBC1D12, BCL2L2, CES2, ANKRD17, ZHX3, CRYZL1, FLT1, DLST, GCLC, RIOX1, TMEM268, HPGDS,
ERP44, AGA, SLC29A1, YTHDF1, GPR35, CDC42SE1, SLC43A1, FUT1, KIAA0232, REV1, NFU1, AKR1C2, HBBP1, ACAT1, EIF3E, ZNF45, PAK5, N4BP3, ARRB1, MPRIP, GNG4, RNF139, HNRNPA2B1, DOLPP1, KANK2,
ZNF79, SLC35B1, LRRFIP2, PPP2R5A, NEU3, PPARG, GGT1, CMPK1, CTSG, TPCN1, PRDX4, LPL, PDIA5, TTTY1, SERTAD4, RPL36A, LHFPL6, TINAGL1, MRPS2, COPS5, TAF5L, ADCY6, C7orf25, CPA3, RPL5,
RBM22, ZNF75D, PLEKHO2, CDK19, VDAC1, ADD1, LSM1, TNFRSF13B, C1orf54, CHRNA6, CASP9, TACC2, OR2C1, USP5, TMEM97, SOX1, CUTC, REST, RXRG, DECR1, RO60, DDX5, RFTN1, POLR3C, EEF1A1,
MFN2, NDUFS4, RASSF2, IFFO2, CPT1A, GFOD2, EP400, PCOLCE2, GOT2P1, MYO5C, LARP7, REEP5, TSPAN8, RASSF3, YLPM1, NSA2, OXSM, CALM1, CDK6, JAK1, NECAB3, XYLB, ARG2, CEP104, ROM1
